Organism: Mus musculus
Source: CellMarker 2.0
Tissue: Lung
Condition: Lung Adenocarcinoma

Marker genes (3):
- Itgam (integrin alpha M): experiment (PMID 34108686)
- Ly6g (lymphocyte antigen 6 family member G): experiment (PMID 34108686)
- Ptprc (protein tyrosine phosphatase receptor type C): experiment (PMID 34108686)

Cell type: Neutrophil, Lung, Lung Adenocarcinoma
Cell Ontology: CL:0000775
Papers: TIM-3 restrains anti-tumour immunity by regulating inflammasome activation. Nature 2021 (PMID 34108686)
